Organism: Homo sapiens
Source: Harmonizome dataset TargetScan Predicted Conserved microRNA Targets
Set type: microRNA
Association: target gene-microRNA associations predicted using conserved miRNA seed sequences
Measurement: association by computational motif search

Genes (151):
MED14, RBMS3, VPS37A, CD8B, TTC39C, POU5F1, NR4A2, LTB4R, ASCC1, GAREM1, ACAD10, LINC02860, AIFM2, ABLIM3, ANKRD13B, LRWD1, NUFIP2, BTRC, TMEM215, SHISA6, CALCA, RAB9A, ITIH6, DMRTA2, THUMPD1,
PPARGC1B, HAVCR2, HMGA2, CELF2, NLGN1, FOXP4, SMC2, TBC1D13, TAT, VANGL1, SLC39A5, CAVIN1, CHRDL1, PLXNA4, SLA2, TRIM66, GPR4, DIRAS1, UBALD2, CHD7, FRAT1, MYO5C, YAF2, CNNM1, SH2B3,
LIN54, SIX1, MNT, HSPA12B, G3BP2, CDK16, LRFN4, ACTC1, MIPOL1, HNRNPA2B1, PRPF38B, GIGYF1, PELI3, GALNT2, CALN1, MAP3K12, PABIR2, FNDC5, CORO2A, CTDSP2, EBF3, ANKRD28, AEBP2, LRRC10B, NLGN2,
DPYSL2, NKIRAS2, HIPK2, FAM193B, PTPRQ, PLXNA2, UBE2N, TAP2, NLGN4X, ELAVL3, CYSRT1, MMGT1, KLF12, ETF1, GIGYF2, CCNT2, CREBZF, CIMAP1D, PDE4D, CSF1, SCRN1, ZNRF1, FGF5, MEF2D, EIF5,
FXR1, CDA, CARNMT1, TIFAB, CLIC1, MED1, ZNRF2, MYO1C, TCF20, LRRC59, COPS7B, PIGH, UPF2, KDM6B, IP6K1, XPO4, IREB2, TSTD3P, UNC5A, CAMK2D, ZNF280C, BNC2, USF1, PDRG1, XYLT1,
LRRC8E, CYTH3, SEPTIN3, TNRC6B, PAX2, YPEL2, PXN, CSNK1G1, UBE2QL1, LPCAT1, CD248, BTG1, NRARP, SPI1, RGS7BP, RBMS1, TIMP3, MYRF, SYT2, SYNPO2, LPIN2, ST8SIA3, MYLK4, ANKRD52, TANC2,
NSD2

Gene list: hsa-miR-3657
Link: http://www.targetscan.org/cgi-bin/targetscan/vert_70/targetscan.cgi?mirg=hsa-miR-3657
